GO term: cellular response to ciliary neurotrophic factor
Species: Rattus norvegicus
Database: Gene Ontology annotations
Description: Any process that results in a change in state or activity of a cell (in terms of movement, secretion, enzyme production, gene expression, etc.) as a result of a ciliary neurotrophic factor stimulus.
Identifier: GO:1904392
Parent terms: is a cellular response to chemical stimulus; is a response to ciliary neurotrophic factor
Aspect: biological process
Evidence codes: IEP expression pattern

Genes annotated directly (1):
- Nrg1 (neuregulin 1): involved in, IEP PMID:26043693
